Gene set: Adipose-L2-hPlasmablast
Species: Homo sapiens
Database: Enrichr library Azimuth 2023
Set type: marker genes of a cell type
Resource: https://azimuth.hubmapconsortium.org/

Genes (9):
- IGHA1 (immunoglobulin heavy constant alpha 1)
- IGHG1 (immunoglobulin heavy constant gamma 1 (G1m marker))
- IGHG3 (immunoglobulin heavy constant gamma 3 (G3m marker))
- IGHGP (immunoglobulin heavy constant gamma P (non-functional))
- IGKC (immunoglobulin kappa constant)
- IGLC2 (immunoglobulin lambda constant 2)
- IGLL5 (immunoglobulin lambda like polypeptide 5)
- IGLV3-10 (immunoglobulin lambda variable 3-10)
- JCHAIN (joining chain of multimeric IgA and IgM)
